Lymphoma, Follicular
Homo sapiens, Enrichr library DisGeNET

Set type: genes associated with a disease
Resource: https://www.disgenet.org

Genes (358):
ABCB1, ABCB6, ABCC11, ABCC8, ABL1, ACSBG1, ACVRL1, ADAM17, AFF3, AICDA, AIF1, AKT1, ALB, ALK, AMPH, ARID1A, ATF2, ATM, ATP6AP1, ATP6V1B2, B2M, BACH2, BBC3, BCL10, BCL11A,
BCL2, BCL2L1, BCL2L10, BCL2L11, BCL3, BCL6, BCR, BIK, BMI1, BNIP3, BRCA1, BRCA2, BTK, C1QA, CAPG, CARD11, CARD16, CASP3, CASP9, CCL2, CCL22, CCL5, CCNB1, CCND1, CCND3,
CCR1, CCR5, CD163, CD19, CD27, CD34, CD40, CD40LG, CD44, CD46, CD55, CD68, CD79B, CD86, CDK10, CDK3, CDK4, CDKN1A, CDKN1C, CDKN2A, CDKN2B, CDKN3, CDR1, CDR2, CDR3,
CFHR1, CFHR5, CFLAR, CHEK1, CHIT1, CIB2, CKAP4, CLEC4D, COMMD3-BMI1, COMT, CORO1A, CR2, CREBBP, CSF2, CXCL12, CXCR3, CXCR4, CXCR5, CYP2E1, DAP, DAPK1, DCK, DCTN6, DDIT3, DEFB126,
DNMT3B, DNTT, DROSHA, E2F2, EBF1, EBI3, EDIL3, EIF4EBP1, EML4, EPHA7, ERCC1, ERCC2, ESR1, ETS1, ETV3, EZH2, FAS, FCER2, FCGR2A, FCGR2B, FCGR3A, FGFR4, FH, FLT3, FOXO1,
FOXP1, FOXP3, GADD45B, GBA1, GCSAM, GDE1, GDNF, GPANK1, GPX1, GSTK1, GSTM1, GSTP1, GSTT1, HLA-DPB1, HLA-DQB1, HLA-DRB1, HPGDS, HSD11B2, HTC2, ICOS, IFI27, IFNA2, IGH, IGHV3-69-1, IGHV3OR16-7,
IGK, IGKV1-5, IGKV2-29, IGKV@, IL10, IL17D, IL2, IL21, IL21R, IL23A, IL27, IL2RA, IL31, IL31RA, IL4, IL4R, IL5, IRF4, IRF8, ISG20, KDR, KDSR, KIT, KITLG, KMT2A,
KMT2B, KMT2D, KRT20, LAIR1, LEP, LMO2, LOC102723407, LOC105379528, LOC390714, LONP1, LPP, MALT1, MAPK1, MAPK14, MAPK3, MASP2, MBL2, MBP, MC1R, MCL1, MDM2, MEF2B, MGMT, MIB1, MIR106A,
MIR150, MIR155, MIR17, MIR202, MIR20A, MIR223, MIR29C, MIR31, MIR34A, MIR494, MIR618, MIR93, MIRLET7I, MKI67, MLH1, MME, MMP9, MNDA, MRE11, MRPL28, MS4A1, MSC, MSH2, MTHFR, MTOR,
MTR, MTTP, MUM1, MYC, MYD88, MYDGF, MZB1, NAIP, NAT1, NAT2, NOS1, NOS2, NOTCH1, NOTCH2, NPR2, NPY, NR0B2, NR3C2, NR4A1, NR4A3, NRAS, NXT1, OGG1, P2RY8, PAX5,
PCNA, PDCD1, PERP, PIK3CA, PIK3CB, PIK3CD, PIK3CG, PIM1, PLK1, PMAIP1, PMCH, PON1, POU2F2, PRIMA1, PRKCE, PRL, PSMB1, PSMD9, PTEN, PTPN6, PTPRJ, PVT1, RAD23B, RAPH1, RB1,
REL, RHOF, RHOH, RIMS2, RING1, ROR1, RPE65, RRAGC, RTEL1, RUNX1T1, RXRB, S100A8, S100A9, SAMD9L, SDC1, SERPINA9, SET, SKP2, SLC14A2, SLC26A8, SLC35B2, SLC3A2, SLC7A4, SLC7A7, SLCO6A1,
SLPI, SMAD1, SNORD118, SOCS1, SOCS2, SOCS3, SOX11, SOX5, SRSF3, STAT1, STAT3, STAT5A, STAT5B, STAT6, STMN1, SUB1, SUZ12, TAL1, TAP2, TBC1D9, TCF3, TCL1A, TCL1B, TGFB1, TIA1,
TICAM2, TMED7, TMED7-TICAM2, TMEM54, TNF, TNFAIP3, TNFRSF14, TNFRSF8, TNFSF10, TNFSF11, TNFSF13, TNFSF13B, TP53, TP63, TP73, TPT1, TRBV20OR9-2, TRG, TSPO, TYMS, TYRO3, USP9X, UVRAG, VDR, VEGFA,
VIM, WRN, XRCC1, XRCC3, XRCC4, ZAP70, ZC3H12D, ZNRD2
